GO term: protein K11-linked deubiquitination
Species: Danio rerio
Database: Gene Ontology annotations
Description: A protein deubiquitination process in which a K11-linked ubiquitin chain, i.e. a polymer of ubiquitin formed by linkages between lysine residues at position 11 of the ubiquitin monomers, is removed from a protein.
Identifier: GO:0035871
Synonyms: protein K11-linked deubiquitinylation; protein K11-linked deubiquitylation
Parent terms: is a protein deubiquitination
Aspect: biological process
Evidence codes: ISS sequence or structural similarity

Genes annotated directly (3):
- usp37 (ubiquitin specific peptidase 37): involved in, ISS
- yod1 (YOD1 deubiquitinase): involved in, ISS
- usp30 (ubiquitin specific peptidase 30): involved in, ISS
